Gene list: 15845616-SuppTable1
Species: Homo sapiens
Database: Harmonizome dataset GeneSigDB Published Gene Signatures
Study: PMID:15845616
Link: http://genesigdb.org/genesigdb/signaturedetail.jsp?signatureId=15845616-SuppTable1
Set type: PubMedID
Association: gene-PubMedID associations by PubMedID of publication reporting gene signature
Measurement: association by data aggregation

Genes (244):
ACOT1, ACOT7, ACSL4, ACSS1, ADAM3A, ADH5, ADIPOR2, AGRN, ALDH1A1, ALDOC, ANKH, ANPEP, ANXA3, AREG, ARL4C, ASNS, ATM, ATP11A, ATP1A1, ATP1B1, ATP2A3, ATP6V1B2, AUH, BCAT1, BLNK,
BMP2K, BTG3, CA2, CA8, CALB1, CAPRIN2, CCND1, CCNG1, CD24, CD3D, CDCA7, CDH16, CDH2, CDKN1A, CDO1, CFTR, CITED2, CKS2, CLCN5, CLDN3, CLIP4, CNN3, COL18A1, CRABP2, CRIP1,
CTNND2, CUEDC1, CWF19L1, CXCR4, CYB5B, CYCS, CYP26A1, CYP2F1, DDT, DECR1, DHCR24, DIO1, DSC2, DSP, DTL, DUS1L, E2F8, ECT2, EFNB2, ELF3, EMB, EMP1, ENPP1, EPCAM, EREG,
ERRFI1, ETNK1, EYA2, FAM107B, FAM171A1, FAM3C, FCGBP, FGF1, FKBP5, FRAT2, FST, FUT9, FXYD3, G6PD, GALM, GARS1, GATA2, GGCT, GGTA1P, GJB2, GNMT, GPC4, GSTM2, GSTM3, H2AZ1,
HACL2, HDC, HELLS, HIF1A, HIGD1A, HMGA2, HNRNPLL, HOPX, HOXA11, HSPB8, ID4, IDH3A, IGF1, IL13RA2, INMT, ISG20, ITIH5, JAK2, KCNK1, KCNQ1, KITLG, KLF9, KLK1, KLK3, KRT18,
KRT8, LASP1, LEPROT, LGALSL, LGR5, LIFR, LIMCH1, LMO7, LRP2, LTF, LTV1, MAK16, MARCKS, MAT2A, MCOLN2, MKI67, MMUT, MSX2, MYB, MYCN, MYD88, MYH14, NDE1, NDRG1, NET1,
NF2, NFIL3, NHEJ1, NOCT, NOPCHAP1, NPL, NPR3, NSG2, NUSAP1, OAT, PCED1A, PCLAF, PDK3, PDLIM1, PDXDC1, PDZK1IP1, PERP, PEX11A, PFKFB3, PIGR, PIM3, PIP5K1B, PKHD1, PKP4, PLA2G10,
PLA2G4A, PLA2G7, PLAT, PLPP3, PLSCR1, PMP22, PNKD, PNO1, PPP2R2B, PPP3R1, PSAT1, PTGS1, PTPN22, REV3L, RGS2, RHOU, RHPN2, RIPOR2, ROR2, RRS1, RUSC1, S100G, SCEL, SEC23B, SEPTIN4,
SERPINE2, SFRP2, SGK1, SH3YL1, SINHCAF, SLAIN1, SLBP, SLC12A2, SLC15A2, SLC1A1, SLC23A1, SLC25A5, SLC27A2, SLC29A1, SLC2A3, SLC33A1, SLC39A4, SOX17, SSR3, ST6GALNAC5, STIM1, STMN1, STX18, SULT1D1P, TACSTD2,
TGFBI, TGIF1, TIAM1, TIPARP, TLE1, TMOD3, TNFRSF19, TP53BP1, TPBG, TRIM25, TSPAN8, UBE2T, UHRF1, URI1, WNT11, WNT5A, XPNPEP1, ZC3H11A, ZDHHC3
